Organism: Homo sapiens
Source: GenCC gene-disease validity submissions

Genes (1):
- HYAL2 (hyaluronidase 2): strong (autosomal recessive, PanelApp Australia) PMID:23172227 PMID:26515055; strong (autosomal recessive, G2P) PMID:28081210 PMID:34906488; supportive (autosomal recessive, Orphanet) PMID:28081210

Disease: Muggenthaler-Chowdhury-Chioza syndrome
Identifier: MONDO:0976127
